Organism: Homo sapiens
Source: Probes & Drugs

Targets (5):
- CHRM1 (cholinergic receptor muscarinic 1): biochemical pActivity 6.24
- CHRM2 (cholinergic receptor muscarinic 2): biochemical pActivity 6.24
- CHRM3 (cholinergic receptor muscarinic 3): biochemical pActivity 6.24
- CHRM4 (cholinergic receptor muscarinic 4): biochemical pActivity 6.24
- CHRM5 (cholinergic receptor muscarinic 5): biochemical pActivity 6.24

Compound: PD181478
